Organism: Homo sapiens
Source: Alliance of Genome Resources disease annotations
Evidence codes: IAGP association of genotype and phenotype

Associated genes (1):
- ITPA (inosine triphosphatase): implicated, IAGP

Disease: developmental and epileptic encephalopathy 35
A developmental and epileptic encephalopathy characterized by seizure onset in the first months of life, absence of normal development and absence of myelination of early neurological structures that has material basis in homozygous or compound heterozygous mutation in the ITPA gene on chromosome 20p13.
Identifier: DOID:0080458
Synonyms: DEE35; early infantile epileptic encephalopathy 35; EIEE35; ITPA-related encephalopathy
Parent terms: is a early infantile epileptic encephalopathy; is a autosomal recessive disease; is a developmental and epileptic encephalopathy
